Set: hematological neoplasm
Species: Homo sapiens
Database: Harmonizome dataset HPO Gene-Disease Associations
Link: http://compbio.charite.de/hpoweb/showterm?id=HP:0004377
Set type: phenotype
Association: gene-phenotype associations by mapping disease genes to disease phenotypes
Measurement: association by data aggregation

Genes (176):
AAGAB, ABL1, ADA, ARHGAP26, ARHGEF12, ASXL1, ATM, ATRX, BAX, BCL2, BCL3, BCL6, BCR, BIRC3, BLM, BRAF, BRCA2, BRIP1, BUB1, BUB1B, BUB3, CALR, CASP10, CBFB, CBL,
CCND1, CD19, CD27, CD81, CEBPA, CEP57, CES1, CHD7, CHEK2, COL14A1, CR2, CSF3R, CTC1, DCLRE1C, DKC1, DNASE1L3, ELANE, ERCC4, ETV6, EVC, EVC2, FANCA, FANCB, FANCC, FANCD2,
FANCE, FANCF, FANCG, FANCI, FANCL, FANCM, FLT3, FOXP1, GATA1, GATA2, GBA1, GFI1, GFI1B, GMPS, HAX1, HLA-DRB1, ICOS, IGHV4-34, IL2RG, IL7R, IRF4, ITK, JAK2, KIF11, KIT,
KLHDC8B, KMT2A, KRAS, LIG4, LPP, LRBA, LYL1, MAGT1, MALT1, MCM4, MDM2, MLF1, MLH1, MLLT10, MPL, MS4A1, MSH2, MSH6, MYB, MYC, MYD88, NBEAL2, NBN, NF1, NFKB2,
NHP2, NOP10, NPM1, NRAS, NSD1, NSD3, NSUN2, NUP214, PALB2, PBX1, PDGFRA, PDGFRB, PICALM, PIGL, PIK3CA, PMS2, PNP, POLA1, PRF1, PRKCD, PTPN11, RAD51C, RAD54B, RAD54L, RAF1,
RAG1, RAG2, RARA, RB1, RECQL4, RMRP, RPL11, RPL15, RPL26, RPL35A, RPL5, RPS10, RPS14, RPS17, RPS19, RPS24, RPS26, RPS29, RPS7, RTEL1, RUNX1, SBDS, SCN9A, SF3B1, SH2B3,
SH2D1A, SH3GL1, SLX4, SRP72, STAT3, STS, TAL1, TCL1A, TERC, TERT, TET2, THPO, TINF2, TLX1, TNFRSF13B, TNFRSF13C, TNFSF12, TP53, TP63, TREM2, TYROBP, USB1, WAS, WIPF1, WRAP53,
XIAP
